histone H2B acetyltransferase activity
Macaca mulatta, Gene Ontology annotations

Catalysis of the reaction: acetyl-CoA + histone H2B L-lysine = CoA + histone H2B N6-acetyl-L-lysine.

Identifier: GO:0044013
Synonyms: H2B histone acetylase activity; H2B histone acetyltransferase activity; H2B histone lysine N-acetyltransferase activity
Parent terms: is a histone acetyltransferase activity
Aspect: molecular function
Evidence codes: IEA electronic annotation

Genes annotated directly (2):
- ATF2 (activating transcription factor 2): enables, IEA
- EP300 (E1A binding protein p300): enables, IEA
